Gene list: JUN phosphorylation (GO:0007258)
Species: Drosophila melanogaster
Database: FlyEnrichr library GO Biological Process GeneRIF Predicted zscore
Set type: genes predicted for the term from their co-expression with genes already linked to it

Genes (45):
Apc2, pea, hang, ago, mbt, Set8, Nup153, Mgtor, drosha, Cep135, shg, MED24, egg, Kdm5, nito, Cbp80, Cp190, pzg, Nek2, Chro, Tudor-SN, mnb, ADD1, Mi-2, Sfmbt,
polybromo, Cenp-C, Ino80, CtBP, mod(mdg4), CoRest, Cul1, chm, jumu, Ptp69D, lola, asl, chif, Spt6, CycE, sl, pbl, SoYb, Utx, Top2
